# RKD2 binding targets

Organism: Arabidopsis thaliana
Source: Plant Cistrome DAP-seq (O'Malley et al. 2016)
Assay: DAP-seq on native, methylated leaf genomic DNA
Peaks: 1002
Target rule: peak summit from 1,000 bp upstream to 200 bp downstream of the gene start

Genes with a peak near their start (361):
CCR1, AT3G08790, UVR3, ATIM, AT1G20800, AT5G27830, AT1G76980, AT5G20130, AT2G01010, THI2.1, AT3G48800, FAR6, HMA2, AT3G41979, AT1G03150, AT1G02740, NDB3, MIR777, AT2G47820, TSPO, ABI4, AT3G56780, AT4G28564, AT1G53200, AT2G21045,
AT1G71870, AT1G11510, AT2G38570, AT2G19930, AT4G31030, AT4G17830, NOV, LEC2, AT1G49330, AT3G24840, AT3G48810, AT2G27090, AT2G22400, AT1G62450, ATXR6, EMB2813, AT5G53920, BOB1, AT3G51265, AT4G01270, AT3G25855, pde194, OZF1, AT4G27240, RTM2,
AT4G36648, AT5G38600, AT1G14770, AT1G07660, DTA2, AT5G01350, AT5G07640, AT3G01210, SPL, TBL19, H2AXA, PLA2-ALPHA, AT3G09970, AT2G01130, AT3G53611, AT5G47690, AT5G37160, AT5G58720, AT1G73700, AT4G39320, AT4G00580, AT1G64150, ARPC3, AT3G01520, AT5G40100,
AT3G61320, AT5G15910, EMB2771, AT5G03060, RABB1a, AT5G01650, SWI3B, AT3G60920, TBL37, ALG3, TRM10, CSLA03, RD22, AT5G59830, AT4G14990, EC1.5, ENODL7, AT2G01920, AT4G05540, AT3G62310, AT1G07170, AT1G71460, AT1G23600, RALFL31, SAUR26,
AT5G13600, AT4G02405, AT4G35987, AT4G03150, AT2G12290, AT5G39940, AT3G62460, PTR4, LON3, SSL3, U2.2, At1g78690p, AT2G06040, AT3G41761, CIPK13, AT4G00920, NYE1, AT3G50860, AT4G13220, UPM1, nPAP, EIF4B2, AT3G25716, AT5G10080, AT3G25660,
AT5G65990, WRKY22, ATOEP16-4, AT4G37235, SOBER1, AT5G64730, FdC1, AT2G11891, HO3, AT1G55800, AT4G39955, IQD5, AT1G76600, AT5G48650, PYR4, AT2G36571, FDM4, AT5G08360, AT1G11520, AT2G31390, AT4G02880, AT3G19184, 5PTASE13, AT4G28440, AT3G61310,
AT5G59460, AT3G59620, AT2G41945, FDM2, AT2G41950, AT4G10800, PP2A-2, AT4G25510, FAH1, AT3G17560, AT4G10790, AT1G47380, MEE67, AT3G01516, LACS3, FHY1, AT1G53930, AT5G21030, AT1G49830, PQL3, PLL3, AT3G17550, AT3G55680, INP1, AT1G08910,
AT5G61050, AT5G61090, CRK36, AT5G42203, AT1G04390, AT5G10340, AT4G31805, MYB77, CLPS5, ALA3, AT2G19940, AT1G11915, AT3G50845, AT2G20790, CSP3, AT5G37150, RIP3, AT3G49140, AHG2, AT3G24040, AT1G04290, AT2G07981, ETP1, AT4G28800, AT2G34620,
AT4G26990, AT1G56045, AT2G43560, AT5G01150, EMS1, AT3G44710, AT4G00990, AT5G10530, FBD1, AT1G07840, AT2G02770, AT5G59470, AT3G15604, AT3G01319, AT3G22090, UPL1, AT1G67210, AT3G54310, AT4G17940, MYB3R-3, AT3G25715, CPA, GALS2, BAG6, PIS1,
AT1G71470, AT4G27852, AT5G32460, SYN4, emb1379, TMAC2, HPL1, OASA1, AT2G15000, AT5G14495, AT1G13540, AT3G17670, TOP3A, AT5G18740, GRF8, RABE1b, AT1G19340, AT4G20830, AT3G46270, TPR3, AT1G04350, AT4G20700, PP2-B1, ATG8F, AT2G22110,
AT5G37320, BZIP27, CAM4, AT4G28570, AT1G66510, AT4G01170, AT3G56770, HDT4, AT2G46230, AT5G23480, AT5G09560, PGY1, MYB25, AT1G50910, APA1, AT4G20160, AT5G40847, AT2G01023, AT3G55690, AT1G20430, AT5G57820, UBC10, AT1G70650, AT4G20690, AT2G28400,
AT4G18375, AT1G04340, AT4G25330, AT3G04980, AT3G16175, AT3G06760, AT1G56040, AT4G37110, AT1G21920, AT5G45280, AT1G26550, FASS, AT1G64255, GAUT3, ASE3, AT2G01790, ABCG1, AT3G29720, AT4G05490, AT3G29760, AT5G48480, AT1G33680, AT2G22120, ABCB29, AT5G02910,
RUS5, AT3G05810, AT3G14870, AT3G26670, AT5G05550, SUS5, AT3G48209, AT1G55790, AT4G19940, AT1G01471, AT1G44820, DSI-1VOC, AT2G05420, SULTR4;1, AT4G18372, AT5G26805, NAC028, PAP29, AT5G50270, AT1G18320, AT1G50920, AT1G06135, AT1G77570, AT3G60490, AT1G02750,
AT4G00695, AT3G49051, SLK3, AT3G08780, AT1G18310, AT5G50190, AT2G45020, HMA3, PREP2, AT1G07850, RAB8, AT1G68670, HB27, AT4G03630, AT3G33393, AT2G14760, AT3G62320, CESA2, AT4G18090, AT5G17900, AT1G72220, emb1703, AT4G27350, AT4G38870, AT3G03960,
AT2G22100, AT4G32360, AT5G48335, AT5G15140, AT4G26190, SMP2, ARI1, AT1G08890, PDE345, AT3G57640, SRS2

Family: RWPRK
Product: RWP-RK domain-containing protein
GEO sample: GSM1925625
